Relations of Homo sapiens MRPL27 in MSigDB transcription factor motif sets, through Pathway Commons

MRPL27 has its expression controlled by ARNT; ELK1; ESR1; MAX; MYC; PAX2; RORA; SREBF1.